SAR-20347
Homo sapiens, Probes & Drugs

Targets (4):
- JAK1 (Janus kinase 1): inhibitor; biochemical pActivity 7.44; cellular pActivity 7.64
- JAK2 (Janus kinase 2): inhibitor; biochemical pActivity 6.05; cellular pActivity 7.58
- JAK3 (Janus kinase 3): inhibitor; biochemical pActivity 5.84; cellular pActivity 7.39
- TYK2 (tyrosine kinase 2): inhibitor; biochemical pActivity 8.56; cellular pActivity 9.22
